# regulation of IRE1-mediated unfolded protein response

Organism: Macaca mulatta
Source: Gene Ontology annotations
Aspect: biological process
Evidence codes: IBA biological aspect of ancestor; IEA electronic annotation

Any process that modulates the frequency, rate or extent of the IRE1-mediated unfolded protein response.

Genes annotated directly (3):
- HSPA5 (heat shock protein family A (Hsp70) member 5): involved in, IEA
- COPS5 (COP9 signalosome subunit 5): involved in, IEA
- FICD (FIC domain protein adenylyltransferase): involved in, IBA; IEA

Further genes annotated to more specific terms (6):
AGR2 DDRGK1 TMBIM6 BFAR TMEM33 UFL1

Identifier: GO:1903894
Synonyms: regulation of endoplasmic reticulum unfolded protein response; IRE1 signaling; regulation of IRE1 branch of UPR; regulation of UPR signaling by IRE1 stress sensor
Parent terms: is a regulation of endoplasmic reticulum unfolded protein response
Regulates: regulates IRE1-mediated unfolded protein response
Child terms with annotated genes: negative regulation of IRE1-mediated unfolded protein response (4); positive regulation of IRE1-mediated unfolded protein response (2)
